Organism: Homo sapiens
Source: Enrichr library Jensen COMPARTMENTS
Set type: proteins located in a subcellular compartment
Resource: http://compartments.jensenlab.org/

Genes (351):
KRT25, COL5A3, POSTN, FOXD4, IL13, FGF23, G0S2, SDF4, SPRR2A, PIP, RNASE7, S100A10, PPP1R3D, STAT3, SPRR1B, WWOX, COL8A1, IL22RA1, RNASE2, SLPI, RPTN, VCAN, MMP2, HLA-F, CD163,
GNG11, S100A12, CLIC6, GALT, CST6, ACAN, RNASEH2A, LCN1, MMP7, MAP3K2, PDE1B, LCN2, S100A14, SLC39A14, FABP5, ZG16B, ADAMTS5, CXCR2, RBP7, DUSP2, EPHB6, DDR2, DPM2, MNDA, IL1B,
FABP4, CD300E, FGFR2, HLA-DRB1, IL36A, CTSK, MS4A8, IL6, RASSF2, HRAS, RAB30, CSF3R, TGFB1, ARMC10, RETN, TIMP2, YIPF4, CFB, H2BC12, DEGS1, SLMAP, LRP1B, TLR2, AZGP1, WFDC12,
SUSD3, ORM1, TXNDC9, AREG, ADM, IL10RA, STK31, TNFRSF1B, CD93, SAA1, CCL3, IL18R1, PZP, STC2, CD4, S100A11, GNG7, TCL1A, ACTN1, ABCB4, AGER, GNAI2, JUNB, STK32B, MGLL,
SPINK5, SCGB3A1, MRC1, C8G, GNB1, IL36B, CXCL5, REG3G, HLA-DQB1, SGPL1, IL18, FBLN1, S100A2, KYNU, PKIB, LTF, S100A5, CSF3, TBC1D23, DEFB4A, GPM6A, CD177, CLDN19, EFNA4-EFNA3, S100A1,
PF4, SPRR1A, HMGB1, KRT16, ENPP2, IL26, IL1R2, CXCL3, AKNA, TLR4, DDX60, TREM1, CST4, PIRT, CREB5, DEFB103B, TNF, PSMB3, CSTA, SPRR2B, S100B, CEBPB, CSF2, GBP6, FCGR3A,
C1QC, RTCA, UBE2C, TENM2, MSMB, BEX3, IL17RA, IL36RN, SCGB2A2, MMP13, SCGB1A1, IL1A, IL17A, CD68, AMY2A, CLDN8, SCUBE2, MMP1, BPIFA2, VNN2, SLC4A5, GNG10, ZBTB20, CHAC1, GSTP1,
APOF, TRIM29, KRT14, THRAP3, IL1RN, S100A6, GOT2, CAMP, LY96, IFI44, RPL15, DEFB114, BRINP1, RXRG, SERPINB4, CXCL9, DGKG, CCL20, CCL5, LDHAL6B, IFI44L, IL10, C1QB, AFMID, SOCS3,
RAG1, OPRPN, PRKAR2B, KRT10, IFNG, CXCL2, OASL, S100P, SOSTDC1, S100A9, CD274, PLAUR, DEFB1, GADD45B, KRT4, IL16, S100A8, IVL, SIGLEC10, IL17C, HSA-MIR-24-3P, ANXA2, GREB1, RIPOR2, KL,
MPO, IL11RA, CD302, DEFB4B, APOE, IL19, ACADL, MMP9, MMP8, GDF15, ANXA1, ADGRG3, DEFA1, ELANE, NEUROD6, ENDOD1, MTHFD2, S100A3, IL22, TNIK, AEBP1, HP, CEACAM8, CXCL8, KLRB1,
LRR1, TUBA1B, TCHH, PSMA4, CRP, FLG, DGKE, IL22RA2, SIGLEC6, OSM, IL17RB, TNFAIP6, CCL26, GNLY, IL17F, SERPINA11, C4B, PPBP, CBX2, SCGB2A1, FCGR3B, SERPINA9, TENT5B, IL17RC, CNTNAP4,
S100A7, PRR4, ARPP19, MMP3, CRNN, KLF2, ITGAM, CEBPA, ADSL, HTN1, DEFA1B, CXCL1, LRRN3, SLC39A10, NME5, C8A, CCL4, KLF12, S100Z, LORICRIN, AOAH, SPRR3, MRPS7, CD74, CXCL10,
KRT1, CYBB, IL5RA, DEFA4, ADIPOQ, RSAD2, KLK7, PER1, PAPPA2, KLK5, ANXA4, DEFA3, HLA-DQB2, TSLP, CNPY2, C1QA, CCL2, LCP1, ANXA13, PIM3, DEFB103A, SERPINB3, MT1X, ACBD5, TGM1,
ALDH3A1, IL23A, DNALI1, S100A13, LYZ, PLIN4, CARD14, SIGIRR, CD33, IL36G, PTGS2, TIMP3, S100A4, ZFP36L1, P2RY8, VEGFA, FGF7, ENO1, TNFSF14, LACRT, MYD88, CCL7, HRNR, CCR2, CRISPLD2,
DMBT1

Gene list: S100A8 complex
